Crigler Najjar Syndrome, Type 2
Rattus norvegicus, Rat Genome Database disease ontology annotations

Identifier: DOID:9001862
Synonyms: Crigler-Najjar Syndrome, Type II; HBLRCN2; HYPERBILIRUBINEMIA, CRIGLER-NAJJAR TYPE II
Parent terms: is a Crigler-Najjar syndrome
Evidence codes: ISO sequence orthology

Genes annotated directly (1):
- Ugt1a1 (UDP glucuronosyltransferase family 1 member A1): ISO from CTD; ISO from ClinVar; ISO from OMIM
